Organism: Mus musculus
Source: DIANA-TarBase v9 (part 2 of 2)

Targets supported by HITS-CLIP, continued:
Adamtsl3, Dync1h1, Niban2, Cep135, Kbtbd3, Zfp992, Nek9, Rsad2, Alcam, Chmp1b, Zfp825, Itih3, Hacl1, Fsd2, Tlr13, Atn1, 9930111J21Rik2, Lyst, Zfp710, Wee1, Terf1, Zcchc7, Zfp106, Ndufb6, Ehbp1l1,
Retreg3, Mrc1, Slfn1, Ints2, Xpr1, Slc35e2, Smad2, Mfsd8, Cramp1, Tmem79, Fem1b, Pgrmc1, Dtl, Atp9b, Snapin, Cdkl5, Rab33b, Ivns1abp, Ubl3, Flnc, Dis3l2, Actr10, Tbc1d30, Erbin, Rmnd5a,
Gas2, Gpbp1l1, Dek, Txn1, Chd7, Rtl8a, Ctsz, Tgfbr2, Gusb, Kcnk13, Nup98, Gcc2, Crot, C330018D20Rik, Zfp236, Errfi1, Dsc2, Dmxl2, Patz1, Aqp3, Map3k2, Ube2q2, Osbp, Camk1d, Ptpn21,
Ube4a, Srbd1, Gprin3, Otulinl, Ifi207, Klhdc2, Tardbp, Gosr1, Anxa5, Ddx47, Ccnl1, Taco1, Cog5, Psmb9, Clec5a, Slc37a2, Cpne1, Rock1, Atp6v1a, Styx-ps, Reep6, Maml2, Synj2, Helz, Ms4a6c,
Rspry1, Stx8, Eef2, Ttpal, Hars2, Stat1, Necap2, Eri1, Shprh, Ube2r2, Sqor, Adat1, Afap1, Plaa, Syne2, Eftud2, Mtfr1, Prodh, Mak16, Asph, Mtmr4, Clec4d, Trpc4ap, Cbs, Nup93,
Mapk1, Ckap5, Stk38l, Zc3h12c, Zfp455, Tm7sf3, Trak2, Rbm38, Tango2, Lpp, Anapc1, Cd84, Zbtb16, Mdfic, Dnajc3, Btf3, Gtpbp1, Psmd12, Slc43a2, Ocrl, Ipo5, Kbtbd4, Asb10, Manf, Serpine1,
Kdm3b, Fnbp1l, Tmem260, Ccr5, Zfp953, Tbc1d9, Pskh1, Cep192, Abhd17b, Map1lc3b, Msl3, Wars1, Fem1c, Zbtb39, Arfgap2, Slc4a7, Mrpl9, Pnisr, Tasor, Mybbp1a, Btbd9, Scara5, Agap2, Ralgapb, Slc25a36,
Ncor2, Fam111a, Etnk1, Pprc1, Oga, Rlf, Gm49027, Elmod2, Taf1d, Gpcpd1, Zfp429, Tk1, Mrps7, Stard10, Tigd2, Tlr4, Tmem127, Trim37, Arl2bp, Rgl2, Lrp2, Nfxl1, Kpna6, Phf2, Fasn,
Npepps, Nsmaf, Eif2s1, Furin, Fam3c, Ell2, Prrc2b, 1110002E22Rik, Hdac7, Scp2, Cyp11a1, Arhgap26, Dpp4, Homer1, Cyp2f2, Pura, Atp5f1a, Nolc1, Mllt6, Slc22a1, Cct8, C1s1, Amer1, Tasl, Lmnb1,
Cep97, Haus3, Angptl3, Vezf1, Ankrd23, Hook2, Cbx5, Odf2l, Mid2, Igf2, Kcnk5, Ssbp1, Smim13, Ammecr1l, Gpd2, Rragd, Zfp667, Skap2, Sipa1l1, Bora, Msh3, Gcn1, Pias1, Ndel1, Srpk1,
Rnf19a, Lhfpl6, Smarcc1, Marchf6, Keap1, Ank, Eif3b, Tgfbr3, Bcl2, Bdp1, Malsu1, Apof, Sec14l2, Mbd4, Incenp, Asb8, Map2k6, Galnt12, Srgap2, Tecpr1, Cox14, Fut4, Ubash3b, Ptpn7, Iars1,
Fam193a, Cd300c2, Zbtb41, Harbi1, Sesn3, Vrk3, Fkbp1a, Myom2, Galnt2, Snap47, Ddx11, Arf3, Adh1, Drap1, Slc4a4, Selenop, Eloa, Mtarc2, Grsf1, Prkar2a, Meis2, Sparcl1, Arpc5, Mt3, Zranb3,
Ganab, Myo9b, Bcl9l, Egln2, Mios, Ndrg2, Pak2, Paip2, Prim2, Mis12, Ehd3, Fen1, Fndc3a, Grn, N4bp2l1, Fhl1, Scrn3, Tapt1, Parp11, Ilk, Xrn2, Ctsc, Pom121, Gucy1a1, Gata6,
Gpt2, Zw10, Ivd, Ankrd44, Rbms1, Tfpi, Mapre1, Pdik1l, Tbx20, Taf2, Anapc2, Ank2, Acsm5, Ddx3y, Glg1, Zfp595, B2m, Ski, Ptpro, Tiparp, N4bp2, Tra2b, Bcl2l11, Pcsk7, Sgpp1,
Trim27, Pitpnc1, Tnfsf4, Ern1, Dcun1d4, Gpatch2l, Rps15a, Coro1c, Get3, Anp32a, Ldlr, Zfp950, Bri3bp, Inpp1, Pwp2, Nek1, Cpsf2, Zranb2, Ap1g1, Tmod1, Kpna1, Capn10, Ccnc, Cyp4a10, Rexo2,
Hyal2, Trpm7, Nuak2, Phip, Dcaf1, Atf2, Garem1, Adgra3, Gulo, Nfatc3, Arl6ip5, Marf1, Dysf, Ogdhl, Wdr45, Bzw1, Msra, Snrpa1, Ube2g1, Proc, Smarcad1, Foxk2, Eif4enif1, Eno1, Twf1,
Tial1, Hdc, F2rl2, Bag4, Tlr1, Man1a, C5ar1, Sacm1l, Fbrsl1, Mettl6, Evi5, Sepsecs, Gm45871, Dhx35, Csnk1a1, Chsy1, Mbtps2, Plekha5, Ap3d1, Rbm15, Wsb1, Aldh1l1, Arrb1, Eno3, Ndfip2,
Naa25, Reep5, Sh3glb1, Rbm24, Ireb2, Usp38, Dnttip2, Nsun4, Tent4a, Mrps30, Mnat1, Ptprk, Smurf2, Shoc2, Itga7, Arhgef3, A430033K04Rik, Rab10, Deptor, Tbck, Rnf34, Egfr, Trim32, Nab1, Gm12258,
Pik3cb, Rars2, Taf5l, Dido1, Frmd8, Ccnd2, Syt11, Dnaaf9, Wac, Hibadh, Wdr33, Sos1, Slx4, Ttc4, Spata6, Osgin1, Itga4, Zzz3, Ube2k, Cmtr1, Ttc27, Ankrd33b, Fbxo38, Coro6, Snx1,
Ppm1d, Glod4, Cybc1, Map1a, Fis1, Hdac3, Eapp, Ostm1, Chmp1b2, Zfp277, Jak2, Unc45b, Apob, Nedd9, Gm57857, Ppp6r3, Zfp148, Kmt2d, Sh3bp1, Zfp933, Cacul1, Steap4, Anxa11, Glipr2, Vps13b,
Abr, Septin7, Pdhb, Xpot, Ndufa3, Acot10, Tpgs2, Pot1b, Rgs2, Mynn, Ppp1r7, Hdgfl3, Kdm5c, Gabarapl1, Cfhr4, Mettl14, Mbnl1, Sfr1, Cmtm4, Slmap, Camta1, Zfp72, Med11, Ruvbl2, Tmem164,
Hadha, Nosip, Oxct1, Il21r, Top2a, Med23, Parp12, Zfp655, Golgb1, Gadd45g, Chic1, Rnasel, Strip2, Tns1, Ahcyl1, Fkbp8, Hbp1, Wdr62, Creld1, Ccdc43, Cpt2, Dcaf12, Lrpprc, Luc7l2, Usp47,
Mlec, Csnk1g3, Abcb7, Med1, Uck2, Virma, Scly, Ufm1, Fkbp3, Ywhag, Rora, Hycc2, Ifi204, Dusp16, Rnf214, Nfya, Wbp4, Spopl, B4galt6, Cat, Zbtb35, Trim8, Cenpa, Pard3, Tmem64,
Npc2, Col18a1, Plagl2, Micu3, Nit2, Tubgcp6, Ptprj, Dnajb11, Tmsb10, Setd1b, Herc1, Fstl1, Med14, Abcg5, Tep1, Zfp777, Rhoq, Nucb2, Cnot6, Ankfy1, Zfp955b, Dpy19l1, Clasp2, Usp9x, Mtf2,
Galnt1, Rapgef6, Qtrt2, Atrx, Cd200r1, Edrf1, Inpp4a, Supt7l, Nsrp1, Adipor2, Csgalnact2, Apaf1, Eea1, Zbtb26, Trafd1, Snhg4, Atp6v0a1, Pfdn1, Ccn1, Habp2, Map3k15, Actr2, Tti1, Nfe2l1, Anpep,
Ccdc47, Zfp52, Snx9, Mllt10, Neb, Tle4, Mprip, Trim33, Ipo7, Mitf, Zfp935, Vgll4, Metap1, Thoc2, Zfp362, Add3, Slc38a9, Trim56, Hs3st3b1, G6pdx, Cenpp, Add1, Slc38a1, Snx12, Tnfrsf9,
Hsph1, Mpi, Snrnp40, Met, Acad10, Zfp141, Wbp11, Dennd5a, Baz2b, Dld, Yipf2, Tomm5, Hnrnpu, Arhgef7, Pitpna, Zfp639, Rai14, Ptprd, Tfpi2, Nr5a2, Dpy19l4, Tnpo3, Smc5, Rbm17, Ogfod2,
Wwp2, Sf3b1, Cyp27a1, Pced1b, Tmx1, Mtus2, Slc16a6, Crk, Fam53b, Kif1c, Fyttd1, Zmiz2, Dnaja4, Rnf13, Aspg, Tmem41a, Osbpl5, Rnf43, Zfp445, Lonp1, Emb, Arf5, Dennd1a, Lsm1, Zhx1,
Xpo1, Rpl34, Pik3ip1, Calcrl, Tmem123, Bclaf1, Dock8, Net1, Socs6, Mrpl43, Hgs, Fggy, Gatd1, Map4k3, Rab5a, Srsf6, Pdpk1, Rab8b, Fmo5, Mrps22, Proz, Peli2, Ulbp1, Srrm2, Rab18,
Gramd4, Alkbh7, Fbxo11, Lpxn, St3gal1, Gm37240, Rbbp6, Ppp2r1a, Clptm1l, Ctdnep1, Etnk2, Pdcd6, Sucla2, Rgn, Gapvd1, Plekho1, Tab3, Tut1, Usp10, Heca, Supt20, Phyh, Ucp2, Fpgt, Cand2,
Ptpn11, Tubgcp3, Tnik, Sema3a, Tepsin, Hmgcs2, Zfp266, Mapk6, Tdp2, AW146154, Qrich1, Spast, Gimap6, Rap2c, Tnrc6b, Tmem50b, Il15, Hectd1, Hprt1, Yipf6, Zfp354c, Gxylt1, Melk, Llgl1, Hmgcs1,
Scyl3, Ran, Stat5a, Hace1, Slc39a14, Grtp1, Rap2a, Nacc1, Sccpdh, Akirin2, Brd10, Nedd1, Pcp4l1, Chek1, Usp22, Lin9, Gtf2i, Ube2d1, Prex2, Cdk5rap2, Afap1l1, Ube2h, Acss2, Rnf103, Kat5,
Kat6b, Ykt6, Brca2, Mga, Ifi47, Ca14, Slc39a13, Zkscan8, Enpp1, Zfand6, Ugt2b36, Psmb6, Zbtb21, Pdk1, Tmem161b, Tbk1, Naa15, H2-Q6, Rassf1, Shcbp1, Ube2o, Atl3, Arid3a, Elavl1, Rev3l,
Tgds, G6pd2, Jmy, Zfp334, Med12, Baat, Pigq, Zfp760, Gclc, Nr4a2, Foxp1, Myo18b, Rad50, Tpp2, Vdac2, Ccdc117, Pcmtd1, Gmip, Herpud2, Slc25a22, Sppl2a, Nek6, Ephx2, Dpyd, Axin1,
Slc25a12, Arl5a, Zfp521, Lrch4, Mindy3, Mkln1, Ckm, Slc30a5, Mrpl58, Ctdsp2, Map3k20, Nbas, Fgl2, Serpinf2, Gdpgp1, Kdr, H2-Q4, Gtf2a2, Hps4, Picalm, Mob1b, Srxn1, Med13, Spcs3, Ostf1,
Lypla1, Mecp2, Senp7, Notch1, Tram1, Txnrd3, Atp7a, Clec12a, Slc25a30, Fbxo28, Rragc, Nfe2l2, Smad5, Ufl1, Kbtbd6, L3mbtl2, Strn, Pcdhgc3, Dmd, Ubxn2a, Kank2, Slc8a1, St6gal1, Cyp2e1, Cadm1,
Gsk3a, Trim12c, Paip1, Nop56, Ak1, Tent5a, Ces1g, Eif2a, Cd47, Stk40, Ier2, Bltp2, Nrn1, Ppp2r5e, Stk26, Setdb2, Zfp40, Rbm33, Atosa, Abcb11, Hpgds, Adam15, Lgals3bp, Tdp1, Faah,
Lpl, Mical3, Reln, Tmem120a, Tars3, Pdss1, Rrbp1, P2rx4, Ctnna1, Arhgef5, Rsf1, Etv3, Slc30a7, Cd302, Dnajc15, Ebna1bp2, Srgn, Mtmr1, Nt5dc2, Xpo5, Zfp607a, Cep85l, Mlycd, Ces1e, Ccnb2,
Atf6, Decr1, Grhpr, Cdc123, Tbc1d4, Cebpzos, Trp53bp1, Rere, Csad, Cops4, Tmem87a, Rab39a, Zmynd8, Nbeal2, Nfyb, Stau1, Akr1c13, Pfkm, Guf1, Rad51d, Sla, Asb1, Ltn1, Stil, Cep85,
Nsd3, Nedd8, Ncor1, Acox2, Cln8, Tab1, Wdr1, Oplah, Srpk2, Ngly1, Gltp, Zfp189, Dusp6, Cop1, Adam8, Nfkb1, Cdk19, Zfp839, Zbtb9, Slc38a10, Secisbp2, Slc16a2, Asb3, Abtb2, Stk17b,
Ikzf5, Arl8b, Fn1, Gng12, Jag1, Diablo, Swi5, Ncoa7, Zeb1, Aacs, Slc9a6, Epn2, Gstp3, Chmp5, Rab39b, Lamb2, Ikzf3, Snrpb2, Nme1, Rnf146, Frs2, Fam110c, Pzp2, Zdbf2, Chm,
Cav2, Tpr, Mrpl45, Exoc8, Itpr2, Aars2, Srsf4, Setd2, Irf9, Arf1, Atg12, Sfxn1, Dgcr8, Fnip1, Srp54c, Mier1, Sema4c, Psmd8, Ssr2, Zfp282, Slc25a3, Pef1, Mtmr14, Ccdc88a, Trappc2l,
Pum3, Tmem19, Ctla4, Adi1, Ark2n, Il6ra, Crtap, Amz2, Eif4ebp2, Foxa3, Zfp738, Sh2d3c, Mcm6, Pcx, Golt1b, Dyrk2, Airim, Ksr1, Svil, Alg11, Clp1, Adam19, Endod1, Ncoa6, Arpp19,
Gnl3l, Dst, Sgk1, Fam168b, Ormdl3, Eid1, Dvl3, Zfp936, Casp2, Igfbp3, Nectin1, Mpp1, 1110004F10Rik, Nup153, Zfp654, Yy1, Ccnt1, Hnrnpr, Tstd2, mt-Nd1, Map3k1, Snx20, Prpf40a, Pak1, Etnppl,
Spdl1, Prpf4b, Srsf3, Angel2, Slc29a3, Usp25, Atg16l2, Mgat2, Myb, Celsr1, Cpsf6, Snx24, Rpa1, Amot, Zfp959, Snx18, Mapk14, Fhod1, Sec14l1, Irf4, Tnfrsf4, Ctnnb1, Ptpn22, Tek, Ints6l,
Prpf31, Cdadc1, Actl6a, C2cd5, Marveld2, Ufsp2, Tasor2, Vamp8, Igfbp1, Itgb2, Rab14, Isca2, Pcbp2, Ppp1r3b, Bag2, Pm20d2, Abtb1, Hspa4l, Kmt2a, Slc36a4, Uggt1, R3hdm1, Depdc1b, Nln, Eya3,
Top1, Rps19bp1, Map4k4, Pacs1, Phf8, Ncf4, Ndrg1, Rasa2, Rapgef5, Uba5, Cdk14, Trappc8, Pcm1, Retreg1, Zbtb37, Ptpn3, Zzef1, Cep43, Lamp1, Tgif2, Pcbd2, Slc25a15, Ctsa, Irgm1, Ddx42,
Cd2ap, Ankrd17, Map3k3, Adss2, Itpr1, Lnx2, Cd274, Nxf1, Chd2, Polh, Sptssa, Cdc37, Slc25a16, Taf10, Hif1a, Pdlim5, Myo5b, Engase, Parp4, Ppp2r2a, Smad3, Jak3, Crybg3, Gnl3, Zfp408,
Clec2d, Myo1g, Mthfd1, Nlrp3, Zc3h7b, Sirt3, Polr2b, Primpol, Vhl, Sec23a, Lzts3, Atmin, Pou2f2, Akr1d1, Nf1, Dixdc1, Fitm2, Traf3, Suco, Slc35d1, Fkbp4, Ptp4a2, Dtnbp1, Atf4, Iqsec2,
Slc22a5, Nif3l1, Rabgef1, Robo4, Cwf19l2, Kdm3a, Cul3, Ppp2r1b, Smg1, Tat, Luc7l3, Dync1li2, Zmpste24, Glrx2, Ostc, Grap2, Cux1, Aff4, Cyld, Ssh2, Abcg2, Nf2, Pdcd1lg2, Selenbp2, Zfp652,
Pdzd8, Sf3b6, Vps4b, Macf1, Ibtk, Tnrc6c, Napa, Dcxr, Grk6, Fbxl5, Spidr, H1f5, Zfp51, Cd27, Elf2, Ankrd52, Psmd11, Zfp65, Rad1, Pfkfb1, Acd, Zfp608, Obi1, Atp8b4, Arhgdia,
Atic, Sec22b, H4c14, Mmut, Notch2, Sord, Parp14, Tet1, Snx2, Taf6, Pias4, Zfp110, Tsnax, Jarid2, Fgf2, Slc16a10, Sema4d, Phb2, Arhgef40, D16Ertd472e, Cxadr, Casd1, Gnl2, Comt, Clip1,
Qsox1, Canx, Hpgd, Ptpra, Ptpn4, Tsc22d1, Gnb1, Aplp2, Lcorl, Gtpbp4, Srsf7, Ablim3, Pkhd1, Kdm5a, Gin1, Camsap2, Cenpt, Golga4, Mttp, Vcl, Ndufs8, Uso1, Bltp1, Golm2, Etf1,
Dgcr2, Ccne2, Zc3h15, Gabarap, Gpbp1, Asap1, Cep72, Atg3, Cox6b1, Hnrnpd, Fbxo21, Cdk6, Tipin, Mepce, Zfp944, Mob4, Mettl26, Cyp4v3, Son, Zbtb10, Trappc4, Ginm1, Zfp251, Ap2b1, Utrn,
Zbtb25, Hspa9, Slc35d2, Rab43, Jade3, Penk, Sf3b3, Pip4k2c, Zscan20, Casp9, Mta3, Fcho2, Slc25a25, Fbxo30, Wdr7, Pabir2, Cops8, Flt1, Iffo2, Frg1, Slc12a2, Coro1a, Emc1, Tmed7, Inip,
Arap1, C4b, Akt3, Ubr4, Vrk1, Usp2, Trip11, Parp8, Fosl2, Ezh2, Tbl1x, Ncald, Mxd1, Hgf, Syncrip, Rab12, Atxn7l1, Top3a, Wasl, Zmym2, C1ql3, Arpc1a, Hsp90b1, Fbxo32, Synpo2l,
Stx12, Pah, Ankrd27, Clic4, Trappc13, Rdh13, Gm49339, Mau2, Tmem39a, Ndufb1, Siah2, Myh10, Irag2, Vps50, Pmepa1, Zfp874a, Atxn7l3b, Ddx6, Shfl, Plec, Ugt2b34, Arid4a, Dgkz, Smpd1, Glrx5,
Pank3, Ttc7, Ptch1, Dpys, Aff3, Mad2l1, Pbrm1, Gls, Itgb5, Tfam, Usp45, Nars1, Zfp810, Dnajc13, Trrap, Slc15a4, Map4, Cdkn2aip, Mrps17, Stard5, Sult2a8, Atp6v1e1, Stk35, Ptpn2, Ufd1,
Sptbn1, Tmbim1, Wbp2, Cab39, Tcp11l2, Casp3, BC004004, Cdr2, Oxr1, Hk1, Swt1, Tmprss6, Zfp850, Neurl2, Smim7, Lig3, Tmem170b, Celf2, Wdr47, Myom1, Cnot4, Zmym3, Urb2, Cars1, Ak6,
Nmt2, Ywhae, Them4, Epb41l2, Wipf1, Vkorc1l1, Spred1, Gdap2, Nsd2, Mterf3, Tmed5, Shroom2, Nrp1, Tmem259, Togaram1, AI987944, Acaca, Pnpt1, Rmc1, Rpl22l1, Plxna1, Zfp871, Timm10, Ets2, Ankrd6,
Gbp7, Prkx, Ess2, Rabac1, Mcl1, Dennd2d, Loxl1, Ehhadh, Adora2a, Larp4, Xpo7, Kras, Spryd4, Wnk2, Slc1a5, Lrp5, Ctnnal1, Lamp2, Morf4l2, Arxes2, Hmgcr, Mysm1, Zfp597, Slc44a1, Ppil4,
Ate1, Mindy2, Znfx1, Tmem106a, Slc25a11, Med18, Casp7, Gls2, Gtf2a1, Ptov1, Csnk1g1, Tut4, Abhd18, Zc3hc1, Gzma, Atp5f1b, Trp53inp2, Fxr1, Fgd6, Fryl, Ndufv2, Vps37a, Ppm1g, Itga6, Tbc1d31,
Gid8, Zfp626, Myo1f, Chfr, Pdpr, Ptpn9, Rbm25, C6, Nub1, Drg2, Tuba1b, Brwd1, Azin1, Cog3, Stab2, Mcm9, Col14a1, Cd5, Dcun1d5, Tstd3, Ppp4r2, Il1r1, Sacs, Irs2, Golph3l,
Kdm2a, Fanci, Dcp2, Eml6, Smc6, Ppp3cb, Aprt, Arhgap18, Zfp446, Auh, Zfp11, Sec24d, Bhmt2, Sp100, Cited2, Mapk8ip3, Slc6a6, Slc2a3, Uqcrc1, Tmem165, Pex5, Gm10226, Fbxo42, Igdcc4, Oxsr1,
Mocs3, Zfyve1, Rad54l2, Akap1, Aqp9, Zfp280c, Mug1, Mia2, Sema7a, Fam120a, Rab35, Setd5, Fech, Iftap, Mrps9, Actmap, Arpc2, Rfx3, Ndufb9, Ctss, Map3k14, N4bp1, Kif20b, Il2rg, Bnip2,
Abi1, Abhd17c, Tcaim, Macir, Grb2, Stk39, Milr1, Zcchc2, M6pr, Ryk, Emsy, Chd3, Rcor1, Phactr2, Tnpo1, Wdr26, Midn, Gzf1, Gpm6b, Csrnp2, Slc25a23, Ranbp6, Zfp54, Btrc, Taok2,
Apoa4, Tcap, Pde7a, Tia1, Slc25a1, Ncstn, Cct7, Zkscan14, Elf1, Atp1b3, Madd, Cnot6l, Zfp1007, Timm8b, Tab2, Ndst2, Psd4, Smu1, Itih4, Aifm2, Hsd17b6, Gnaq, Eps15, Zfp942, Ncoa3,
Abhd2, Gpc4, Erlin2, Stradb, Sdad1, Echs1, Sh3kbp1, Ggnbp2, Arih2, Eif2ak4, Vcpip1, Per1, Resf1, Armc10, Gramd1a, Atg2b, Flot2, H2-Q10, Pfdn5, Cdk8, Atp5pb, Acsl3, Hgfac, Man1a2, Csrp3,
Clcn3, Wapl, Atp2a3, Tnfrsf11a, Mtpn, Wdr37, Slc7a1, Kif11, Drg1, Trim23, Gmps, Mcfd2, Dock1, Itga5, Ifitm2, Shmt1, Rnf150, Rbx1, Trap1, Fnta, Cd300a, Selenbp1, Serpinb6b, H1f0, Pde3b,
Lhfpl2, Dnajc8, Mylk, Egln3, Samsn1, Pcyox1, Cnot1, Ccdc137, Ncbp2, Armc5, Phf6, Hltf, Trip12, Irf2bp2, Lmo2, Polr3k, Ktn1, Higd2a, Brd1, Tex2, Zfp846, Washc4, Ubr3, Baz1a, Clptm1,
Rap1b, Ndufb7, Azi2, Polr2a, Fos, Coil, Ptk2b, Scaf11, Mypn, Dennd2b, Itpk1, Cdkal1, Cd28, E2f7, Plpbp, Trmt2a, Cd36, Zfp473, Ipmk, Sdf2, Triobp, Zfp938, Tpm4, Tnfaip3, Tjp2,
Ccar1, Nol11, Zdhhc20, 1700066M21Rik, Kdm4b, Yars1, Ubfd1, Thnsl2, Spty2d1, 4930503L19Rik, Itga1, Baz2a, Armc8, Kidins220, Zfp263, Rnf138, Epb41, Tpp1, Smpd2, Dip2c, Akirin1, Inpp5f, Taf4, Ikzf1, Axl,
Dbf4, Ass1, Ppp2r5c, Lipt1, Prkacb, Cd200, Lrba, Abcd3, Crybg1, Prkcb, Ap3b1, Mia3, Fam149a, Scaf8, Sympk, Uroc1, Ppfia1, Prkar1a, Fcgr4, Ccdc6, Tm9sf2, Btg2, Adar, Papss1, Ubb,
Prrc2c, Mdh2, Hnrnpa0, Ndst1, Hp1bp3, Dbr1, Pip4k2b, Zfp60, Gimap9, Oxa1l, Agpat3, Zfp870, Taf5, Aftph, Stim1, Ttc19, Raf1, Cish, Psmc5, Carf, Isoc1, Zfyve16, Dnajc5, Stk25, Thy1,
Rhod, Prkra, Slc38a2, Gpalpp1, Apc, B3gnt3, Klf7, B3gnt2, Strbp, Lmtk2, Zfp207, Brk1, Ythdf1, Rfk, Dnajb5, Rps14, Med25, Cryl1, Psmg1, Prrc2a, Lcp2, Slc9a8, Trim39, Akap10, Bbip1,
Nrf1, Stam2, Samtor, Xirp1, Hccs, Ampd3, Ppp4c, Slc7a2, Ppp1r15b, Naa35, Eml2, Bzw2, Tom1l2, Slc2a1, Zfp729b, Mvp, Tax1bp1, Pds5a, Marchf5, Dsp, Cdc5l, Dbt, Ddx21, Lipa, Ghitm,
Ces3b, Chaf1a, Pip4p1, Akap11, Slc22a23, Zc3hav1, Fnbp1, Wwp1, Ap1s2, Aspm, Sugp2, Dele1, Ints7, Paqr3, Skil, Yap1, Arrdc3, Zdhhc12, Zim1, Txnrd1, Hmbox1, Stk24, Arl6ip1, Dgkq, Zfp26,
Gars1, C3, Rhobtb2, G3bp2, Zbed6, Tet2, Pik3ca, Tgfbr1, Mlh1, Sumo3, Serpina3f, Capn1, Lenep, Nusap1, Zfhx3, B230219D22Rik, Fkbp14, H2-D1, Vkorc1, Rpain, Inhba, Kif2a, Kifbp, Ssx2ip, Tnfsf8,
Snw1, Selenot, Tmem38a, Napg, 4930453N24Rik, Zfp367, Whamm, Agxt, Nup188, Uvrag, Cnn2, Naca, Ist1, Zbtb11, Kctd1, Gjb2, Enah, Tmem131l, Samhd1, Igsf6, Pum1, Igf2r, Tmod3, Ptges3, Nck1,
Fnip2, Lin7c, Ttn, Naa40, Flad1, Iba57, Arnt, Fbxo10, Phc3, Trib2, Alg9, Cd81, Cyp3a13, Ncbp1, Sap130, Zfp961, Vim, Zfp74, Tmem101, Mettl9, Zmynd19, Pcgf5, Apip, Mbtps1, Nacc2,
Khdc4, Timm13, Pou2f1, Ilf2, Gtf2h1, Mzt2, Chchd10, Dock11, Lrp6, Abraxas2, Sardh, Wdr81, Tmem115, Cmtr2, Alb, Irf1, Otub1, Aste1, Aars1, Bmpr2, Zfyve21, Slc27a5, Adra1a, Rnf216, Slbp,
Nek7, Dnajc10, Crim1, Pdha1, Rtn4, Rbpj, Dnaaf5, Sel1l, Nemf, Sirt1, Hypk, Znrf2, Mmgt2, Cox6a1, Zeb2, Taf1, Cep170b, Pold3, Ubqln4, Hhex, Zfp830, Smarca2, Hint3, Slco1b2, Zfp748,
Atg2a, Sec24c, Ndc80, Ralgapa2, Nr1h4, Sh3pxd2a, Lss, Zfp101, Sdc4, Nt5e, Fahd1, Slk, Cnot7, Hnrnpl, Rnf152, Glul, Pdia3, Prkca, Brwd3, Gm7072, Upp1, Cast, Kif16b, Ppp2ca, Mms19,
Eefsec, Itgb8, Ppig, Cul5, Arih1, Ccz1, Ptprm, Aco1, Zyg11b, Unc50, Akap9, Topors, Inpp4b, Inpp5d, Csnk1d, Itgb1, B3galnt1, Hnrnpdl, Ppp1r12a, R3hcc1l, Eif2b5, Arl15, Il7r, Atxn3, Tmem170,
Usp33, Alkbh5, Aven, Ubac2, Mrpl1, Ss18, Rgs1, Eif4g1, Skic2, Smyd5, Ngdn, Slc20a1, Timp3, Cd320, Pfkl, Usp6nl, Ppp4r3b, Sdc3, Zfp949, Frat1, Rmp24, Susd6, Man2a1, Tes3-ps, Cd2bp2,
Fmr1, Kif5b, Hacd3, Zfp35, Klf15, Reps1, Actr6, Nfatc2, Nucks1, Slc6a8, Rdh14, Calm2, Psma5, Sf3b2, Ccdc186, Atp11a, Pgap4, Klf3, Alg2, Zfp9, Tspan14, Tbc1d14, Stt3b, Wipf2, Igf1r,
Zap70, Snx17, Dusp5, Hnrnpul2, Noc2l, Baz1b, Prf1, Pdap1, Ide, Pomp, Zfp39, Mmadhc, Sorbs1, Dcps, Utp6, Ubl4a, Fgd4, Igfbp5, Slc10a3, F13b, Sipa1, St8sia1, Gbp5, Actg1, Slc39a10,
Smim29, Ehmt2, Osbpl9, Usp53, Fcho1, Bcl6, Nvl, Cutc, Rhob, Bicd2, Extl2, Ywhaz, Cdc42ep3, Rftn1, Pja2, Pygm, Mov10, Minpp1, Mycbp2, Mturn, Prmt7, 9530068E07Rik, Parg, Jdp2, Bnip5,
Dffa, Sdha, Klhl20, Mgat4a, Erap1, Uba6, Itm2b, Heatr5a, Aldh5a1, Zdhhc3, Ces3a, Zfp820, Aadac, Romo1, Rpn1, Pigc, Nipa2, Zfp758, Sec23b, Extl3, Il22ra1, Casp8ap2, Hdac4, Zfp607b, Tle3,
BC034090

Targets supported by HITS-CLIP, Luciferase Reporter Assay (1):
Myh1

Targets supported by HITS-CLIP, qCLASH (9):
Cdin1, Tmpo, Chuk, Srsf10, Man1b1, Tmem38b, Zfp36l2, Nup50, Riok1

Targets supported by Luciferase Reporter Assay (1):
- Myh2 (myosin, heavy polypeptide 2, skeletal muscle, adult)

Targets supported by qCLASH (5):
- Col1a2 (collagen, type I, alpha 2)
- Col6a1 (collagen, type VI, alpha 1)
- mt-Cytb (cytochrome b, mitochondrial)
- Sez6l (seizure related 6 homolog like)
- Rnf225 (ring finger protein 225)

microRNA: mmu-miR-23a-3p
